# Invasive aspergillosis

Organism: Homo sapiens
Source: Enrichr library DisGeNET
Set type: genes associated with a disease
Resource: https://www.disgenet.org

Genes (30):
- ACLY (ATP citrate lyase)
- CARTPT (CART prepropeptide)
- CD34 (CD34 molecule)
- CDC37 (cell division cycle 37, HSP90 cochaperone)
- CLEC7A (C-type lectin domain containing 7A)
- CRHR1 (corticotropin releasing hormone receptor 1)
- CRHR2 (corticotropin releasing hormone receptor 2)
- CXCL10 (C-X-C motif chemokine ligand 10)
- CYBB (cytochrome b-245 beta chain)
- CYP51A1 (cytochrome P450 family 51 subfamily A member 1)
- DECR1 (2,4-dienoyl-CoA reductase 1)
- HSP90AA1 (heat shock protein 90 alpha family class A member 1)
- IFNG (interferon gamma)
- IL1A (interleukin 1 alpha)
- IL1B (interleukin 1 beta)
- LINC02210-CRHR1 (LINC02210-CRHR1 readthrough)
- MBL2 (mannose binding lectin 2)
- MBL3P (mannose-binding lectin family member 3, pseudogene)
- NOD2 (nucleotide binding oligomerization domain containing 2)
- PLG (plasminogen)
- PTX3 (pentraxin 3)
- S100B (S100 calcium binding protein B)
- SFTPD (surfactant protein D)
- SYK (spleen associated tyrosine kinase)
- TLR1 (toll like receptor 1)
- TLR2 (toll like receptor 2)
- TLR4 (toll like receptor 4)
- TLR5 (toll like receptor 5)
- TLR6 (toll like receptor 6)
- TLR9 (toll like receptor 9)
